CGGBP1 (Homo sapiens): relations recorded in curated interaction databases

CGGBP1 interacts with AKT1 (BioGRID) [PMID 34941261]; APEX1 (BioGRID) [PMID 26344197]; BOLA2 (BioGRID) [PMID 32296183]; BOLA2B (BioGRID) [PMID 32296183]; CAMSAP2 (BioGRID) [PMID 35831314]; CDC37 (IntAct/BioGRID) [PMID 32296183]; CDKN2D (IntAct/BioGRID) [PMID 32296183]; DDB1 (BioGRID) [PMID 26344197]; EIF3E (IntAct/BioGRID) [PMID 26496610]; ELAVL1 (BioGRID) [PMID 19322201]; EP300 (BioGRID) [PMID 30110629]; ESR1 (IntAct/BioGRID) [PMID 31527615]; FAM124A (IntAct/BioGRID) [PMID 25416956]; FBXW7 (BioGRID) [PMID 33658012]; FKBP3 (BioGRID) [PMID 26344197]; FOXA1 (BioGRID) [PMID 30572598]; GLRX3 (IntAct/BioGRID) [PMID 25416956]; GORASP2 (IntAct/BioGRID) [PMID 32296183]; JUN (IntAct) [PMID 25609649]; KCTD17 (BioGRID) [PMID 33961781]; KLHL8 (BioGRID) [PMID 33961781]; KPNA5 (IntAct) [PMID 22810585]; MAPT (IntAct) [PMID 35063084]; MEMO1 (BioGRID) [PMID 33961781]; MGST3 (IntAct) [PMID 29568061].
CGGBP1 interacts with MKI67 (IntAct/BioGRID) [PMID 26949251]; MRM1 (IntAct/BioGRID) [PMID 26186194, 28514442, 29568061, 32296183, 33961781]; MYC (BioGRID) [PMID 35013218]; MYCN (BioGRID) [PMID 35013218]; NPM1 (IntAct/BioGRID) [PMID 26496610]; NTAQ1 (IntAct/BioGRID) [PMID 32296183]; PAX6 (IntAct/BioGRID) [PMID 32296183]; PIAS2 (IntAct/BioGRID) [PMID 32296183]; PICK1 (IntAct/BioGRID) [PMID 32296183]; PLEKHF2 (IntAct/BioGRID) [PMID 21516116]; POLR1C (IntAct/BioGRID) [PMID 32296183]; RAF1 (BioGRID) [PMID 36244648]; RARA (BioGRID) [PMID 26496610]; RBPJ (IntAct/BioGRID) [PMID 25609649]; RBX1 (BioGRID) [PMID 33961781]; REL (IntAct/BioGRID) [PMID 25416956, 29892012, 32296183]; RNF111 (IntAct/BioGRID) [PMID 28514442]; SDCBP (IntAct/BioGRID) [PMID 25416956]; SNRNP27 (IntAct/BioGRID) [PMID 28514442]; SPIN1 (IntAct/BioGRID) [PMID 26186194, 28514442, 33961781]; SPIN2B (IntAct/BioGRID) [PMID 26186194, 28514442, 33961781]; SUV39H2 (IntAct/HPRD) [PMID 16169070]; TXN2 (IntAct/BioGRID) [PMID 32296183]; UBE3A (IntAct/BioGRID) [PMID 29426014]; WDTC1 (BioGRID) [PMID 33961781].
CGGBP1 interacts with ZRANB1 (BioGRID) [PMID 35944360]; ZZEF1 (BioGRID) [PMID 33961781].